Organism: Homo sapiens
Source: Harmonizome dataset CORUM Protein Complexes
Set type: protein complex
Association: protein-protein complex associations from curated complexes
Measurement: association by literature curation

Genes (7):
- HDAC1 (histone deacetylase 1)
- SMC2 (structural maintenance of chromosomes 2)
- SMARCA5 (SNF2 related chromatin remodeling ATPase 5)
- SIN3A (SIN3 transcription regulator family member A)
- DNMT3B (DNA methyltransferase 3 beta)
- SMC4 (structural maintenance of chromosomes 4)
- KIF4A (kinesin family member 4A)

Gene list: DNMT3B complex
Link: http://mips.helmholtz-muenchen.de/genre/proj/corum/complexdetails.html?id=49
